# COG-AR-359

Organism: Homo sapiens
Source: Enrichr library DepMap WG CRISPR Screens Broad CellLines 2019
Set type: genes whose CRISPR knockout reduces the fitness of a cancer cell line
Resource: https://depmap.org/

Genes (364):
USP17L5 USE1 FIBP PPCDC SLC20A1 ASB6 DIDO1 RBM4 NPIPB6 CLPS ANKRD11 FRG1 KMT2A FRAT2 MEX3A TTF1 GRID2 UBE4B BRD8 GFPT1 DND1 ZNF335 ZBTB7A SLX9 FRG2C
TMEM127 RFC1 PSPC1 CDK5RAP2 DAXX PPIAL4D ELMOD3 CHTF18 CDC25B LIN37 KIF15 POLR1G CAPS PRDX6 GTF2H2 MPP3 PPCS CLK2 FANCF MEN1 RPP25L NAMPT H1-2 COX6B1 ZFR
COXFA4 METTL23 CYP4F11 BDH2 ESCO2 DDN ARHGAP23 FPGS ATP13A1 SEPHS1 BRAT1 KPNA6 RFWD3 CRIPT TRIT1 LSM14A YJEFN3 C16orf86 ABT1 DNAJA1 GOLGA8M KIF20A GON4L UGDH RPL26L1
XYLT2 PCNT PPP6R2 OR1E2 INO80C DDA1 FH NIPAL2 GCSH DLST SREK1 STX4 FSAF1 SLC35G6 ZNF511 TBP GOLGA6L10 WBP1L RFK SMARCD1 BRI3 SAP130 CFB UBAP2L PEF1
YPEL1 GATAD2B IQCC MRPL51 MSRB1 SIVA1 BPTF GDE1 EED NPIPA5 MCM10 HNRNPCL1 BRIP1 PFAS MACROH2A2 IRS2 ATIC UBE2Q1 ARMC5 LIG4 SCNM1 PCNX3 CCDC137 NDUFB7 C8orf33
PA2G4 MCRS1 LTB4R2 ACSL3 HAO2 CWC25 NDUFA13 CAMLG TYW1B BCL2L2 FBXO28 TMCO6 WDR89 KLHDC3 WDR83OS CBLN1 DCAF5 AAAS VCPIP1 GATA3 LIAS H2BC18 CSH2 AMD1 HCN2
KRTAP10-9 STN1 AMBRA1 TAF13 ZBTB12 PDS5A WDR48 KRTAP5-9 ZNHIT1 TMEM208 OR2A1 TBL1XR1 TEAD3 BRD9 DMKN OBP2A MAD2L1BP CDC42SE1 CAND1 REXO2 SEMA6B RNF145 GPHRA OST4 ABHD17A
CDH5 OGFOD1 ZNF622 DLD SLC3A2 ECM1 PARN VWA1 CEP68 RNF146 SNRPB2 IGSF3 GGT1 TRAPPC6A ACD MAP3K2 ZFAND5 PTRH1 QRICH1 HSPA8 OXA1L KHDRBS1 ZFAND3 UCHL5 CD1D
CD5 PSME3 ZNF658 KIF2C MORF4L1 METRN VPS37C C19orf25 PTOV1 POC1A EXT1 GLRX3 ADAT3 EAF1 NCAN ELOF1 ATP5MG RFFL WSB2 SGPL1 USP35 ZNF33B TSSK3 KBTBD2 TPGS1
BCCIP SUDS3 GZMH OR4N2 PAICS C6orf15 POLE4 UPF3A HSP90AB1 MTHFD1 UQCC2 NSD1 POLE3 NUFIP1 RAD1 DNMT1 PALM LDB1 MDM4 OVCA2 PAGR1 RNASEH2A TLK2 NPIPB5 PPM1D
MIB1 PRP4K ACTR5 UXS1 OGDH MYCN WHAMM ZNF469 SPDYE1 KMT2C MDM2 ZNF100 SPNS3 MINDY2 FDX1 TRIM49C UBE2R2 TVP23C H3-3B DERL2 ZC3H11A RPIA ADSS2 H3-5 AUTS2
KIF18B ZNF283 MICOS13 UBE2C PYURF MAFG H2AC7 HIPK1 TUBD1 DEPDC1 KEAP1 NEMF PDCD6IP MRM2 IGF2BP3 SLBP ERCC4 ABCG1 CENPF KNTC1 ASF1B TRIP12 RNF123 TDP2 ZFTRAF1
NABP2 RILPL2 KIF22 EIF3J CCND2 CIT CEP55 CHP1 TADA1 ZC3H7A MXRA7 EPC1 TTC5 CHRND VKORC1L1 LLPH LENG1 H2BC12 H2BC15 ARMC6 ARSA SRSF5 PHF23 MUS81 PTCD1
RBM34 HEATR6 NXT1 SMARCA5 H4C3 RAB4A E2F7 ZNF155 RBX1 ATP6V0D1 BCDIN3D PUM1 BTAF1 COPS9 FOXK1 MRPS28 SAMD4A HSD11B2 JHY C17orf58 SERF2 BAZ1B ASPM ARF6 INTS12
CHTOP RABL2A PRAMEF5 PRRC2C CEP295 DPPA3 EXT2 GAB2 FAAP100 SLC16A1 CEP152 SSPN ACLY HS6ST1
